main axon (GO:0044304)
Caenorhabditis elegans, WormEnrichr library GO Cellular Component GeneRIF Predicted zscore

Set type: genes predicted for the term from their co-expression with genes already linked to it

Genes (200):
ptrg-1, dip-2, F38B6.6, dlg-1, H11E01.3, mig-38, F26F12.3, unc-70, unc-44, C06B8.7, wdfy-3, tag-278, pha-4, chd-7, Y73F8A.5, grdn-1, elks-1, magi-1, ajm-1, gei-4, daf-3, mpz-1, shn-1, Y43F8C.3, F07A5.4,
cest-19, lin-10, jac-1, mig-10, Y64G10A.7, inx-1, F10G8.8, lrk-1, unc-84, sma-9, klc-2, ced-11, zag-1, lin-59, dep-1, lin-17, unc-10, unc-104, Y54G2A.26, unc-80, arrd-25, unc-33, lron-11, ptp-1, zfh-2,
sup-26, unc-5, bet-2, myrf-2, C16H3.3, rig-1, plx-2, cdh-1, nhl-3, dgk-1, ZK287.1, F46H5.4, cbp-1, cla-1, F52G3.1, baz-2, apl-1, ncx-3, C52B9.8, attf-4, afd-1, coh-1, madd-4, sad-1, let-526,
che-3, dpy-22, W03G11.4, ccb-1, rhgf-1, jnk-1, crb-1, T28D6.4, dpy-27, F47G4.4, hlb-1, bam-2, tol-1, mig-15, arrd-4, slo-1, ddr-2, cam-1, set-19, ctbp-1, dys-1, nrx-1, rig-3, gei-8, nsy-1,
ZK265.7, cpna-5, gogo-1, cdh-9, F53B3.5, ttyh-1, F28E10.1, unc-18, fmil-1, mec-8, dpy-21, cls-3, sax-3, syg-2, cfz-2, sup-37, anoh-2, Y67D8C.9, chd-3, K09F5.6, F54E4.3, unc-73, ptrn-1, lad-2, ncam-1,
ftt-2, jmjd-3.1, hst-3.2, F32B5.7, twk-39, unc-53, zoo-1, ebax-1, sdn-1, F54C8.6, cdh-4, dsh-1, scd-1, dgn-1, F33G12.6, ddr-1, syg-1, alr-1, jip-1, qui-1, mab-20, bug-1, rpm-1, grk-1, aex-3,
kal-1, fmi-1, unc-41, igcm-3, rsf-1, lgl-1, toca-1, H10E21.5, vab-3, hlh-30, cnt-2, din-1, unc-6, ten-1, Y39G10AR.11, igcm-1, nlr-1, dpy-23, R04E5.8, lrch-1, frm-3, rgs-6, toe-4, fln-2, tln-1,
ceh-20, max-1, ldb-1, syd-1, F10E7.9, egl-30, daf-19, unc-2, unc-79, kpc-1, C29H12.6, spc-1, madd-2, egl-2, gpb-1, syd-2, miz-1, apa-2, B0198.3, C02B10.3, cfi-1, efn-4, ceh-6, ptp-3, zfp-1
